# PMC10361959-41419 2023 5985 MOESM1 ESM.pdf-769-LYL1 LYL1

Organism: Homo sapiens
Source: Enrichr library Rummagene transcription factors
Set type: gene sets mined from supplementary tables of open-access papers
Resource: https://rummagene.com/

Genes (9):
- CACNA1A (calcium voltage-gated channel subunit alpha1 A)
- LYL1 (LYL1 basic helix-loop-helix family member)
- A1BG (alpha-1-B glycoprotein)
- LENG9 (leukocyte receptor cluster member 9)
- SULT2B1 (sulfotransferase family 2B member 1)
- CNFN (cornifelin)
- PSMD8 (proteasome 26S subunit, non-ATPase 8)
- ACP7 (acid phosphatase 7, tartrate resistant (putative))
- URI1 (URI1 prefoldin like chaperone)

Study: PMC10361959
